ZIC1 (Zic family zinc finger 1)
Homo sapiens, ChEA3 tissue library, liver

Content: genes co-expressed with the factor in samples of this tissue

Co-expressed genes (300):
ZIC4, AC139712.2, LCE1E, NPTX2, RPS14P7, MROH2B, PRAMEF12, ADGRB1, UBTFL7, DUX4L20, DUX4L22, DUX4L23, DUX4L24, NAALADL1, LCE1F, RP11-107P7.1, TRIM50, CEL, RP11-136F16.2, PRAMEF36P, ANGPTL8, OR12D3, ATF5, LCE6A, GAST,
RTN4RL2, C1QTNF12, CTB-25J19.1, MTNR1B, PTGDS, SEZ6, PKD1L1, CCNP, LCNL1, LGALS14, PLIN4, KCTD17, FGF21, FAM20A, TMPRSS9, BRDTP1, LA16C-349E11.1, FRMD1, DPM3, RP1-43O17.1, SREBF1, DUSP5P1, F7, SYT17, C1orf226,
OLFM2, SEPHS2, PRAMEF9, CCL3P1, EFNA1, AC009014.3, SLC1A7, PFDN2, AC245100.1, GLMP, AP002414.1, ABCD1, MRPS21P7, DUX4L7, BX004987.1, NBPF15, AC019185.2, CROCC, APBB1IP, MTX1, SMIM12P1, PNCK, LYSMD1, AC012362.3, OBSCN,
MAMDC4, ANKRD35, NOS1AP, SSTR5, TNS2, SCARB1, C1QTNF8, NBPF11, AC241585.1, FURIN, GSG1L, CDC42EP1, CTD-2134P3.2, BCL3, INHBE, RPS27, RP11-12A20.6, IER5L, CTD-3088G3.8, RBCK1, RP11-295K3.1, CHST13, TMEM278, SSU72L6, PYGO2,
KRTCAP2, APCS, NGEF, RP11-30H9.1, BPIFB4, GS1-54N10.1, IGFLR1, IGSF8, NBPF20, SF3B4, CRTC2, CIAO2AP2, PSMB4, CSTB, PNKD, NAA60, TMIE, GAL3ST1, ARHGEF11, LRP3, AP000347.4, RP11-46B11.2, CERS2, RP11-1E11.1, MUSTN1,
MAGIX, CYP21A2, SIX5, CTD-2269E23.3, MGRN1, TBC1D24, AL354822.1, TXNRD2, HS3ST6, RAB43, C2CD4D, RNF208, KHDRBS3, C4A, CYP4F29P, LPCAT3, UBE2Q1, CASP16P, MAMSTR, CFH, DTX1, AC097374.2, DESI1, PFN1P2, CADPS,
GM2A, GUSBP12, RGS12, CTD-3088G3.4, SHFL, CREB3L3, OR10J6P, IGLL4P, ENSA, ANXA9, CH17-164J11.1, SLC16A13, FAM27D1, TSHZ2, MCRIP2, MBD3L2, LSP1P3, LCN12, ECI1, TXLNB, RP11-108M9.5, BPIFA2, RP11-568K15.1, MCMDC2, DHODH,
HSD3B7, CFHR1, GTF2IP13, SLC39A1, NBPF9, MTCO1P47, ZDHHC19, C22orf42, AC009237.8, PRAMEF11, SCAMP3, RP11-1217F2.21, CDH15, OR52K3P, CHTOP, ZBTB7B, QPRT, BOLA2B, SRPRA, SUSD4, ADAMTSL4, ATP2B2, CYP4F35P, NUPR1, TOM1,
TNFRSF14, NAV3, DRD4, F8A1, LGR6, COMT, R3HDM2, RP11-763B22.7, RP5-966M1.6, HJV, SLC2A10, TPST2, PNMA6A, RP11-788M5.3, ZNF787, CXXC5, NBPF1, ZNF444, CRIP3, SAXO5, COXFA4L2, KIAA1614, ESRRA, SAA2, MOCOS,
FBXL7, RP13-492C18.2, C1RL, KLHL25, RP11-548K12.6, ZNF672, ALS2CL, RP11-685B14.3, CEBPA, RP11-28B23.1, JMJD8, UNC5CL, HCN3, AC093063.2, STEAP3, CACFD1, ATP6V0D2, BECN2, FAM169BP, RP11-813B8.2, LRG1, CLK2, SRPK3, IRF2BP2, NMRAL1,
BCL7C, AGRP, PLGLB2, CT47A12, MTCYBP29, RP11-1217F2.18, ABCC9, BP-21264C1.1, APH1A, SNX10, NXF2, CIMIP2B, SLC13A5, PHYKPL, RP11-216M21.1, THPO, RITA1, RNF185, LRCOL1, WFIKKN2, MIOX, SEC14L4, OR10D3, ECHDC2, PLGLB1,
MTND4P4, SLC37A4, OCA2, HIGD1AP2, CARHSP1, SMCO4, PCSK6, GNG7, GSDMD, STAC3, FOXD2, DNAH1, MGLL, ARHGEF10L, PKLR, VWA1, ANO1, IRF2BP1, KRT17P8, TDRD10, RP11-655G22.2, THAP7, TSPEAR, SLC38A10, TAT
